# embryonic stem cell

Organism: Homo sapiens
Source: TISSUES (Jensen lab), knowledge channel; confidence from 1 to 5
Aspect: BrendaTissueOBO

Totipotent cell cultured from early embryo. Have the advantage that following modification in vitrothey can be used to produce chimeric embryos and thus transgenic animals.

Genes annotated directly: confidence 4, UniProtKB-RC (26):
ABHD17C, ATG5, CAPN15, COL2A1, DENND2A, EPHX3, FXYD6, ITSN1, KHDC3L, KNOP1, LIF, MORF4L1, NANOG, NANOGP1, POLE2, PSMB5, PUDP, RAB28, RAN, RFC3, RPL30, RPS12, SERF2, VPS72, ZNF266,
ZNF462

Identifier: BTO:0001086
Parent terms: is a pluripotent stem cell; part of embryo
